Organism: Drosophila melanogaster
Source: Alliance of Genome Resources disease annotations
Evidence codes: IEA electronic annotation

Associated genes (1):
- CG10927 (uncharacterized protein): implicated via orthology, IEA based on ADAT3 (Hsa)

Disease: neurodevelopmental disorder with brain abnormalities, poor growth, and dysmorphic facies
An autosomal recessive intellectual developmental disorder that is characterized by global developmental delay with delayed walking, impaired intellectual development, and speech delay apparent from infancy or early childhood and that has material basis in homozygous mutation in the ADAT3 gene on chromosome 19p13.
Identifier: DOID:0081099
Synonyms: ADAT3-RELATED CONDITION; INTELLECTUAL DISABILITY-STRABISMUS SYNDROME; Mental Retardation, Autosomal Recessive 36; MRT36
Parent terms: is a autosomal recessive intellectual developmental disorder
